GOBP_POLYOL_TRANSMEMBRANE_TRANSPORT
Mus musculus, MSigDB 2026.2.Mm, GO biological process

polyol transmembrane transport

Exact source: GO:0015791

Members (8):
- Aqp1 (aquaporin 1)
- Aqp11 (aquaporin 11)
- Aqp2 (aquaporin 2)
- Aqp3 (aquaporin 3)
- Aqp7 (aquaporin 7)
- Aqp9 (aquaporin 9)
- Slc26a6 (solute carrier family 26, member 6)
- Tmem245 (transmembrane protein 245)
